Organism: Gallus gallus
Source: miEAA, miRBase Chromosomes mature

microRNAs (2):
gga-miR-7480-5p, gga-miR-7480-3p

microRNA set: AADN04004891.1
